# hsa-miR-3173-5p

Organism: Homo sapiens
Source: ENCORI (starBase), predicted sites supported by Argonaute CLIP-seq

Targets (799):
POLR2E PLAGL2 FLRT2 SLC12A7 TMEM80 SETD7 CRIP1 MGAT3 ADAR FAM53B PATL1 MAPKAPK2 SLC16A3 C1QTNF6 CSF1 MARCHF9 MSI1 DYNLL2 RBM20 KDM3B RBFOX2 CLIP2 MYH9 LRFN1 EIF4G1
SUOX MOBP DIAPH1 RASSF2 MOB1B LIMD2 LARP4B UGCG MINK1 RIMS3 LIMK1 VCL AMDHD2 FOXP4 MAPK14 PNPLA6 HIPK2 MMP2 NT5C3B RASSF1 NPDC1 TTC3 PLAT ENSA GPRC5B
RETSAT SOX4 PIP4K2B FAM107A TET3 MON1B PCMTD1 DNAJC16 SBF1 MAPK8IP3 KLC2 GLYCTK TACO1 RAB3D AEN LINGO1 PPP1CA VPS36 UGGT1 PTCH1 HNRNPU IRS4 CUX1 CCND2 RAPGEF1
BIRC5 HIC2 CEP170B SHISA5 HYOU1 XRCC3 RANBP10 ANKRD52 CELSR3 CMTM6 DDA1 VANGL2 MAP6D1 AL928654.3 NFATC3 FAM234B UBE2F-SCLY ZFP36L2 XRN1 TMEM131 ATP5PO SEL1L ACSL4 NACC2 UQCRC1
GRPEL1 DBN1 ZNF33A BSDC1 AMFR MTG2 ZMIZ2 PCDH1 GPAT4 GSK3B DYNLL1 FMNL2 SACK1G HMGCS1 MRPL32 PTPRN SAPCD2 ACTB TRAPPC2L BACH1 MRPL49 ADD1 USP9X IP6K1 HMX3
ATXN2 LAS1L ADGRL1 CHP1 ANGPT2 ARRB1 MAP3K9 EMP1 SBK1 MTSS2 PRELID2 RAB1B ANKRD11 YAF2 ZDHHC7 SP1 TMEM201 IKBKE PRR12 ATG16L1 NDST1 ADCY1 MEGF9 SLC48A1 GALNT10
ALDH1A3 AGO1 NACC1 YIPF6 MYLK LOXL1 ZNF618 TMEM101 RNF216 MIER2 PSD3 ERI3 SNX33 UBE2V1 POU3F2 AKT2 PEAK1 AFF3 DHRS13 ZBTB39 SH3GL1 MRPS18A FADS2 NOVA2 SH3BP2
TRIM25 XYLT2 MPZL1 ZC3H4 RDH11 TOP3A ARHGEF2 ADGRG1 LSM12 PRKAR2A PLAU RPL28 UBIAD1 DYRK2 KHNYN RNF166 DFFA BAIAP2 TMEM87B CELF1 NUFIP2 ADAM19 LMO4 VPS41 SMARCC2
HIRA IGFBP6 MAFG RAB13 TXLNA RFTN1 BCKDK ABCC5 ZNF704 CDC42EP2 PPP1R14B USP10 NSD1 SNX27 ARID3A DUSP2 S100A13 UNG IBA57 PPM1F SLC7A6 GPSM1 ZNF451 SZRD1 ERBB2
AP2B1 ARID3B N4BP1 C1orf198 RNF4 MAP7D1 MPHOSPH6 CYB561D1 ACADVL BCAR1 MAP3K1 ASB6 BLTP3A C1orf174 LGALS3BP GUCD1 XYLB MSRB3 ZNF710 MGAT5 IRAK1 ISG20L2 SHANK3 CDC25B SEPHS1
COL5A2 GPAA1 PDSS2 HCFC1 DGKQ ROGDI CAMKV MYO1B MYBPC3 PTGFRN TP53INP1 MAP3K20 ADCY6 MTFR1L DSTYK ITM2B TBL1X AMOTL1 SORT1 GDI2 TACC1 DLC1 ADH5 ASPNAT PSD
TUSC2 DGCR2 AMBP SPEN HSPB7 EIF3H PBX1 ZNF655 DSE NAV3 IST1 CREBZF B4GALT1 EPG5 STK25 NXF1 ZBTB47 PPP6R2 GRWD1 AP3D1 HSF1 TMEM109 RNF169 FAM53C NDRG4
DNAJA4 ZNF395 RHOC TMSB4X SLC35E2B FOXK1 LRATD2 SEC22C NUTF2 HYCC1 SLC1A2 SCLY XKR7 ZC3HAV1L C3orf80 XPNPEP1 ABAT KIF1B EZH1 EIF4EBP2 FAM222B PGAP3 SREBF2 TXNRD1 SDF2L1
CDK12 ABL2 LIPA SWT1 BSN BMF KCNH3 MRI1 TSPAN14 MYL6 SH3PXD2B SNU13 RRAGD CHGA LEMD2 SGPL1 TENT5C KIF1A CBX2 SMAD3 GRAP SATB2 PRKCB CALD1 NOTCH3
NECTIN1 COL4A1 STUM RREB1 PSD4 CCDC57 ESRRA TMEM164 STARD3 ATXN7 FJX1 SEC14L1 UBE2R2 ZSCAN25 NHERF1 SYNE3 ATG13 CNPY3 WDR5 MKI67 RFX3 INO80 POU2F1 SLC12A5 ZBTB43
LSM11 LTBP3 FAM222A ACTR2 SART3 DST SEMA4C TK2 RIC1 GXYLT1 EXOC7 CCDC97 WWC3 NF2 MAT2A SORBS1 WAPL NOL4L ZC3H10 PREX1 UNK SLC6A11 ECSIT PODXL ANPEP
STARD8 SMG1 DLGAP1 SLC1A4 MRPS7 TMCC2 DPH7 DKK3 ADD2 RPL18 ATP11A GGA2 MXRA7 ACTR1B CCDC186 PLEKHH1 SLC46A1 EDA2R CPEB4 UBE2G2 CIT RRP7A PPP2R5A CSRP1 NUP210
ACVRL1 ZNF672 RIMOC1 GOLPH3L MBP PAK4 PRDX6 ZNF689 SLC27A4 NASP EPN2 PDPR ALPK3 BAZ1B TLNRD1 SPATA2 NOP9 PTPRU AGO2 ATPAF1 LIFR RLIM FZD4 SCAMP2 TTN
JDP2 LDB1 MCFD2 SMG5 HEG1 DSP NHLRC2 ST13 BCL2L2-PABPN1 DMWD SLC35B4 IFITM10 USP46 PIK3R2 SH3BP5L GRB2 LGR4 HOMER2 RUBCNL NUAK2 ALDH3A2 TTLL12 OXR1 BMPR2 BCL9L
FZD3 CASKIN2 ETS1 RNF185 MAZ MFGE8 TMTC1 ZMYM3 PHC2 KXD1 PHF2 BCLAF1 AGAP3 ITPKB HIC1 DCUN1D3 ZC3HAV1 OTUD7B TMEM47 TWF2 BCAM GINS3 GNG7 HS6ST1 DEPP1
RNF213 PDE4D ZDHHC8 PAK3 ZC3H7B SLC35E1 MAP4K4 IRF1 CPEB3 NIN ESPL1 B4GALT3 CYTH3 SLC29A2 RRBP1 CD93 EFCAB14 MECP2 LASP1 EPC1 PRKAA1 TEX261 RAB35 NPEPPS MMACHC
TGFBR1 C2CD4C MTAP ARF3 FAM168B SUV39H1 ARHGEF12 THRA CDCP1 ZMIZ1 SCAP FLII KIAA0319L ASAP1 RAB31 FBXO41 EIF5 VEGFA AQP1 NADK COL12A1 RHOBTB3 SGSH FZD5 REEP4
PRKCA EDEM1 MAP4 MID1IP1 SDHD TIRAP LAPTM5 ATF5 NIBAN2 FKBP10 CD59 MACF1 PTPN12 DNAJB14 CASKIN1 TBL3 PPARGC1B CRTC2 ESYT1 ABLIM3 ATP2A2 POLR3G LRRC14 RBBP4 SAE1
PABPN1 HSP90B1 SH3PXD2A RNF44 PAK2 ATXN2L GPC1 TRIB1 SKP1 NUP58 PLEKHB2 PTGS1 STAT3 VASH1 TFCP2L1 MTG1 SSNA1 RNF24 AFAP1 CYTH1 NCAM1 STK40 PRELID3B CDK16 BRPF3
TSPAN18 TMEM94 NECAB3 CANX OSBP CDK8 HIP1 ZNF239 TANGO6 NFAT5 CENPB TRAPPC14 OSBPL5 DCAF7 STOML1 NGRN TMED1 POFUT1 STC2 FBXW11 BTBD6 EDC3 AC068580.4 MORF4L2 NLGN2
RASAL2 CHM BLTP2 ATXN7L3 SGTA TRIM35 NSMF HSPBP1 SLC26A6 CRCP SGSM2 PRDM1 AR GM2A NEMP1 BCL2L2 KLF12 TEF CD276 RANGAP1 FBXO25 ATXN1 SLC6A6 PTPDC1 CDC42BPA
ABTB2 MXI1 ASB7 TRAF4 POLR1A ARHGDIA C1D SDC3 ABCG2 MMP24 GRIN1 SQSTM1 XIAP MYO9B LSM14B AHSA1 CEP126 EHD1 PTDSS1 ZFHX3 NIPSNAP1 MYO1C MYEF2 KCNK5 FERMT2
SNX12 MXD4 STK4 GPC6 MET GATAD2A MARK2 UBE2Z AP000944.5 UBAC2 JMJD4 FBXL12 C11orf21 AC007192.1 MLLT6 XPO7 TBC1D16 GOT2 PACS1 ELOVL5 RELT IRGQ SCAMP5 HOXB3 C2orf72
KIAA0513 GDF11 TNRC6C CEP104 ECE1 PCBP4 FBXO10 RAF1 NFIC MSI2 DAB2IP KDM4A SEPTIN3 VAPB FOXK2 UFC1 SMNDC1 NSD2 KIRREL1 RIC8A SEC31B TP53I13 FOSL2 TMEM245 FAM3C
AGFG2 QSOX2 FSTL1 SLC36A1 AL513165.2 MTURN CIAPIN1 ZBTB4 CSNK1G1 U2AF2 APOB RUNX1T1 FMR1 MMS19 COL18A1 IGF1R PKIA FBXO33 PHLPP1 THRB HIF1AN FZR1 PDXK LNPEP KLHL22
MYBBP1A EFNA1 RASSF3 SREBF1 PIEZO1 LONRF2 AC131160.1 LSS MKLN1 WBP4 ANKRD40 FLYWCH2 LHFPL6 TMED4 KCTD20 MOB3A RNF40 LRRC58 STX6 TRIOBP COL6A1 ZBTB6 ABCA2 TTC7B CEP250
DOK6 TBC1D5 RNF157 RARG VPS4A ZHX3 ZNF512B CHPF GFRA1 AC091167.2 ZBTB7A TIMP2 PEDS1-UBE2V1 ARL10 KCTD15 CACNA1E ZBTB34 STX3 TOX4 DCLK1 ETV5 TSC1 BTRC SCNN1A
